Halothermothrix orenii H 168: curated Gene Ontology annotations
Source: UniProt-GOA
Evidence codes: EXP inferred from experiment; ISS sequence or structural similarity

glycerol kinase activity (molecular function, GO:0004370)
- glpK (Glycerol kinase): enables, ISS

kojibiose phosphorylase activity (molecular function, GO:0033831)
- Hore_00420 (Kojibiose phosphorylase): enables, EXP PMID:34684901

glycerol metabolic process (biological process, GO:0006071)
- glpK: involved in, ISS
